Organism: Rattus norvegicus
Source: Rat Genome Database Pathway Ontology annotations
Evidence codes: ISO sequence orthology

Genes annotated directly: ISO from SMPDB (20):
Gatm, Glud1, Slc25a15, Ass1, Dao, Rars2, Aldh4a1, Oat, P4ha3, Ckb, Nos1, Eprs1, Pycr2, Asl, Gamt, Got1, Otc, Prodh1, Arg1, Cps1

Pathway: ornithine translocase deficiency pathway
An inherited condition resulting from alterations in the urea cycle pathway.
Identifier: PW:0002563
Synonyms: hyperornithinemia-hyperammonemia-homocitrullinemia syndrome pathway
Parent terms: is a inborn error of urea cycle pathway
